Organism: Gallus gallus
Source: Gene Ontology annotations
Aspect: biological process
Evidence codes: IEA electronic annotation

Genes annotated directly: involved in, IEA (5):
DCUN1D3 MAP3K4 POLH WRN YY2

GO term: response to UV-C
Any process that results in a change in state or activity of a cell or an organism (in terms of movement, secretion, enzyme production, gene expression, etc.) as a result of a UV-C radiation stimulus. UV-C radiation (UV-C light) spans the wavelengths 100 to 280 nm.
Identifier: GO:0010225
Synonyms: response to germicidal ultraviolet light stimulus; response to germicidal ultraviolet radiation stimulus; response to shortwave ultraviolet light stimulus; response to shortwave ultraviolet radiation stimulus; response to UV-C light stimulus; response to UV-C radiation stimulus
Parent terms: is a response to UV
